GUF1 (Saccharomyces cerevisiae): relations recorded in curated interaction databases

GUF1 interacts with CCR4 (BioGRID) [PMID 29158339]; RAD1 (IntAct) [PMID 10688190].